# anterior/posterior pattern specification, imaginal disc

Organism: Drosophila melanogaster
Source: Gene Ontology annotations
Aspect: biological process
Evidence codes: IMP mutant phenotype

The establishment, maintenance and elaboration of the anterior/posterior axis of the imaginal disc. Imaginal discs are epithelial infoldings in the larvae of holometabolous insects that rapidly develop into adult appendages during metamorphosis from larval to adult form.

Genes annotated directly (6):
- Dad (Daughters against dpp): involved in, IMP PMID:16236766
- sax (saxophone): involved in, IMP PMID:9006069
- wg (wingless): involved in, IMP PMID:8424170
- Pka-C1 (Protein kinase, cAMP-dependent, catalytic subunit 1): involved in, IMP PMID:7867062
- tkv (thickveins): involved in, IMP PMID:9006069
- Ptip (PAX transcription activation domain interacting protein): involved in, IMP PMID:19429789

Further genes annotated to more specific terms (21):
Mad, dally, shn, bi, inv, dpp, Delta, abd-A, Abd-B, en, cad, ci, Ser, Sulf1, fng, boi, rasp, ptc, hh, smo, ihog

Identifier: GO:0007448
Parent terms: is a imaginal disc pattern formation; is a anterior/posterior pattern specification
Child terms with annotated genes: genital disc anterior/posterior pattern formation (8); anterior/posterior lineage restriction, imaginal disc (4); wing disc anterior/posterior pattern formation (18)
